GO term: N-terminal peptidyl-serine dimethylation
Species: Rattus norvegicus
Database: Gene Ontology annotations
Description: The dimethylation of the N-terminal serine of proteins to form the derivative N,N-dimethylserine.
Identifier: GO:0035572
Parent terms: is a N-terminal protein amino acid modification
Aspect: biological process
Evidence codes: ISS sequence or structural similarity

Genes annotated directly (1):
- Ntmt1 (N-terminal Xaa-Pro-Lys N-methyltransferase 1): involved in, ISS
